Gene list: hypoxia-inducible factor-1alpha signaling pathway
Species: Homo sapiens
Database: Harmonizome dataset GO Biological Process Annotations 2025
Description: A series of molecular signals mediated by hypoxia-inducible factor (HIF1) in response to lowered oxygen levels (hypoxia). Under hypoxic conditions, the oxygen-sensitive alpha-subunit of hypoxia-inducible factor (HIF)-1 dimerizes with a HIF1-beta subunit (also called ARNT or aryl-hydrocarbon-receptor nuclear translocator), translocates to the nucleus and activates transcription of genes whose products participate in responding to hypoxia. (Gene Ontology, GO_0097411)
Link: http://amigo.geneontology.org/amigo/term/GO:0097411
Set type: biological process
Association: gene-biological process associations from curated gene annotations
Measurement: association by literature curation

Genes (2):
PDK3, PDPK1
